Organism: Rattus norvegicus
Source: Alliance of Genome Resources disease annotations
Evidence codes: IEA electronic annotation

Associated genes (1):
- Tat (tyrosine aminotransferase): implicated via orthology, IEA based on TAT (Hsa)

Disease: tyrosinemia type II
A tyrosinemia that has material basis in deficiency of hepatic tyrosine aminotransferase located in the liver and is characterized by keratitis, painful palmoplantar hyperkeratosis, mental retardation, and elevated serum tyrosine levels.
Identifier: DOID:0050725
Synonyms: hereditary tyrosinemia type II; oculocutaneous tyrosinemia; Richner-Hanhart syndrome; Richner-Hanhart syndromes; Richner-Hanhart syndrome, tyrosinosis, oculocutaneous type; type 2 tyrosinemia
Parent terms: is a skin disease; is a liver disease; is a tyrosinemia
